Organism: Homo sapiens
Source: Enrichr library Rummagene kinases
Set type: gene sets mined from supplementary tables of open-access papers
Resource: https://rummagene.com/

Genes (43):
- ABCA1 (ATP binding cassette subfamily A member 1)
- ALAD (aminolevulinate dehydratase)
- APOB (apolipoprotein B)
- ASS1 (argininosuccinate synthase 1)
- AUH (AU RNA binding methylglutaconyl-CoA hydratase)
- CDK5RAP2 (CDK5 regulatory subunit associated protein 2)
- COL5A1 (collagen type V alpha 1 chain)
- DHTKD1 (dehydrogenase E1 and transketolase domain containing 1)
- DOLK (dolichol kinase)
- DYNC2I2 (dynein 2 intermediate chain 2)
- ELP1 (elongator acetyltransferase complex subunit 1)
- ENG (endoglin)
- FANCC (FA complementation group C)
- FBP1 (fructose-bisphosphatase 1)
- FXN (frataxin)
- GNE (glucosamine (UDP-N-acetyl)-2-epimerase/N-acetylmannosamine kinase)
- GRHPR (glyoxylate and hydroxypyruvate reductase)
- HADHB (hydroxyacyl-CoA dehydrogenase trifunctional multienzyme complex subunit beta)
- KCNT1 (potassium sodium-activated channel subfamily T member 1)
- KLF11 (KLF transcription factor 11)
- LRSAM1 (leucine rich repeat and sterile alpha motif containing 1)
- MUSK (muscle associated receptor tyrosine kinase)
- NBAS (NBAS subunit of NRZ tethering complex)
- OPTN (optineurin)
- OTOF (otoferlin)
- PHYH (phytanoyl-CoA 2-hydroxylase)
- POMT1 (protein O-mannosyltransferase 1)
- PTCH1 (patched 1)
- ROR2 (ROR family WNT receptor 2)
- SARDH (sarcosine dehydrogenase)
- SETX (senataxin)
- SPTAN1 (spectrin alpha, non-erythrocytic 1)
- SPTLC1 (serine palmitoyltransferase long chain base subunit 1)
- SURF1 (SURF1 cytochrome c oxidase assembly factor)
- TGFBR1 (transforming growth factor beta receptor 1)
- TJP2 (tight junction protein 2)
- TMC1 (transmembrane channel like 1)
- TNC (tenascin C)
- TPRN (taperin)
- VPS13A (vacuolar protein sorting 13 homolog A)
- WDR35 (WD repeat domain 35)
- WHRN (whirlin)
- XPA (XPA, DNA damage recognition and repair factor)

Set: PMC6263041-12883 2018 1199 MOESM3 ESM.xlsx-Sheet1-NPR2 NPR2
Study: PMC6263041
